# PMC7039202 F3

Organism: Homo sapiens
Source: Enrichr library PFOCR Pathways 2023
Set type: genes read from a pathway figure of a published paper
Resource: https://pfocr.wikipathways.org/

Genes (19):
AMD1 AMD1P2 ARG1 ATF4 DHFR GNMT MAT1A MTAP MTHFD1L MTHFD2 NNMT PEMT SHMT1 SHMT2 SMS SMS-PS SPTLC1 SPTLC2 SRM

Study: PMC7039202
